Organism: Caenorhabditis elegans
Source: Alliance of Genome Resources disease annotations
Evidence codes: IEA electronic annotation

Associated genes (2):
- nmy-1 (Myosin-11): implicated via orthology, IEA based on MYH14 (Hsa)
- nmy-2 (Myosin-11): implicated via orthology, IEA based on MYH14 (Hsa)

Disease: autosomal dominant nonsyndromic deafness 4A
An autosomal dominant nonsyndromic deafness that is characterized by postlingual onset with flat or gently sloping hearing audioprofiles and has material basis in mutation in the MYH14 gene on chromosome 19q13.33.
Identifier: DOID:0110573
Synonyms: autosomal dominant deafness 4A; AUTOSOMAL DOMINANT NONSYNDROMIC HEARING LOSS 4A; DFNA4A
Parent terms: is a autosomal dominant nonsyndromic deafness
